corticotropin
Homo sapiens, Harmonizome dataset GeneRIF Biological Term Annotations

Set type: biological term
Association: gene-biological term associations from literature-supported statements describing functions of genes
Measurement: association by literature curation

Genes (12):
ADIPOQ CAMK4 CRH CRHBP CRHR1 GRP GRPR MIR34C POMC PTGS2 TACR1 UCN
